SNU840
Homo sapiens, Harmonizome dataset CCLE Cell Line Gene Mutation Profiles

cell line derived from ovary (Cancer Cell Line Encyclopedia)

Set type: cell line
Association: gene-cell line associations by mutation of gene in cell line
Measurement: gene mutation by hybrid capture sequencing

Genes (75):
RECQL4, ZNF423, AURKC, AKAP12, ALDH7A1, MAML3, BMP2K, BMI1, NFIA, PMS1, CHRNB4, KAT6B, KMT2C, ILK, CHD8, DACH1, GUCY2C, PKN3, ASPH, STK31, TRIM28, ADGRG4, MYO3A, TOP2B, SPEG,
CEP43, PAX3, MAP3K1, FLI1, ETV1, GRIA3, PAK5, ULK1, MLLT6, EGF, NPR1, MAP3K14, SLC14A1, TTN, ITPR1, TRPS1, TCEA1, CDK11B, EPHA8, MYLK, PIK3CA, NIN, WEE2, LATS2, RPS6KB2,
ADAM28, GRIN2B, CTBP2, PRKDC, TNFRSF11B, RPTOR, HIF1A, NCAM1, MAPK6, EPHA6, NPM1, MYH11, COQ8A, MAP2K1, CDK10, IL1B, CACNB2, RPS6KA5, NR1H2, DNAH8, RIF1, CLTCL1, PDIK1L, AAK1, CHRNA5
